Organism: Homo sapiens
Source: Enrichr library GO Cellular Component 2026
Set type: genes annotated to a Gene Ontology cellular component
Resource: http://www.geneontology.org/

Genes (180):
CAMK1 HOMER2 LRFN4 CLSTN3 NTM NTRK2 PICK1 SLITRK3 SPOCK1 CLSTN2 SHISA6 SYT11 USP6 SHISA9 TANC1 USP50 LRFN1 RGS14 GRIN3A RNF112 INPP4A SH2D5 PTK2B NLGN4X GRID1
GSG1L RPLP0 RPL8 GRIA3 FAM81A LRP4 GRIK4 RPS19 IQSEC3 CACNG7 ADGRB1 ADD1 GRIN3B GPHN SLC8A2 NEURL1 CLSTN1 PTPRS DNM3 DISC1 PDLIM5 HOMER3 GRID2 DLG3 SLITRK1
RTN3 ADGRA1 PPP1R9B NEGR1 ADCY8 GRIN1 P2RY1 SORCS3 ADD3 MTMR2 NSMF ZDHHC2 LRRC4C MAGI2 LRFN5 RPL7 CAMK2A SHISA7 GRM5 PPP1R9A GAP43 SHANK3 RPL14 ADAM22 DTNBP1
RPS13 RPS25 KALRN CAMK2B STRN NETO1 NETO2 INSYN1 LRFN2 CRIPT CPEB4 ATP2B2 GRIN2D RPL38 CAMK2G GRIA1 GRIA4 CDK5 FYN ARHGAP32 IQSEC2 CDK5R1 GRIN2B CNIH2 CACNA1C
SAMD14 RPS14 IGSF21 HIP1R AKAP5 IQSEC1 INSYN2A GRIK2 SCRIB EEF2K CACNG8 SRCIN1 ASIC1 FABP5 ADD2 CTNND2 FMR1 CAMK2D CACNG4 RTN2 SHANK1 RPL12 SLC8A1 GPER1 ARHGAP44
CACNG5 DLG5 SLC8A3 GRIN2A GRM1 GRIA2 RTN1 DAGLA HOMER1 LZTS3 CABP1 PRNP RPS27 LRRC7 ARHGEF9 MPP2 GRIN2C SEMA4C GRIK3 OPCML RTN4 DTNB DLG1 LRRC4 PRICKLE2
RHEB NLGN1 USP8 SRGAP2 DNAJC6 SIPA1L1 RPS3 TSC2 PTEN NOS1 DLG4 LRRC4B RPS18 TMEM108 SHANK2 RPL30 ABI3 PRR7 MAPK8IP2 SHISA8 CACNG2 GRIK5 ARHGAP33 DLG2 CACNG3
PLPPR4 GRIK1 SYNDIG1 DNM2 SIGMAR1

Set: Postsynaptic Density (GO:0014069)
